GO term: thymine catabolic process
Species: Macaca mulatta
Database: Gene Ontology annotations
Description: The chemical reactions and pathways resulting in the breakdown of thymine, 5-methyluracil, one of the two major pyrimidine bases present (as thymidine) in DNA but not found in RNA other than (as ribothymidine) in transfer RNA, where it is a minor base.
Identifier: GO:0006210
Synonyms: thymine breakdown; thymine catabolism; thymine degradation
Parent terms: is a pyrimidine nucleobase catabolic process; is a thymine metabolic process
Aspect: biological process
Evidence codes: IBA biological aspect of ancestor; IEA electronic annotation

Genes annotated directly (2):
- ALDH6A1 (aldehyde dehydrogenase 6 family member A1): involved in, IBA; IEA
- DPYD (dihydropyrimidine dehydrogenase): involved in, IBA; IEA
